deoxyguanosine kinase activity
Bos taurus, Gene Ontology annotations

Catalysis of the reaction: 2'-deoxyguanosine + ATP = ADP + dGMP + 2 H+.

Identifier: GO:0004138
Parent terms: is a deoxynucleoside kinase activity
Aspect: molecular function
Evidence codes: IBA biological aspect of ancestor; IEA electronic annotation; ISS sequence or structural similarity

Genes annotated directly (2):
- DCK (deoxycytidine kinase): enables, IEA; ISS; IBA
- DGUOK (deoxyguanosine kinase): enables, IEA
